keratan sulfate proteoglycan biosynthetic process
Mus musculus, Gene Ontology annotations

The chemical reactions and pathways resulting in the formation of keratan sulfate proteoglycans, which consist of a core protein linked to a keratan sulfate glycosaminoglycan. The keratan sulfate chain is composed of the repeating disaccharide unit beta-(1,4)-N-acetyl-D-glucosamine-beta-(1,3)-galactose, both of which can be sulfated. Keratan sulfate chains can be covalently linked either to an asparagine residue (N-linked) of the core protein via a high mannose oligasacccharide linker or to serine/threonine residues (O-linked) of the core protein via a core 2 type-linker.

Identifier: GO:0018146
Synonyms: keratan sulfate anabolism; keratan sulfate biosynthesis; keratan sulfate formation; keratan sulfate synthesis; keratan sulphate biosynthesis; keratan sulphate biosynthetic process
Parent terms: is a proteoglycan biosynthetic process; is a keratan sulfate proteoglycan metabolic process
Aspect: biological process
Evidence codes: IBA biological aspect of ancestor; IDA direct assay; IEA electronic annotation; IMP mutant phenotype; ISO sequence orthology; ISS sequence or structural similarity

Genes annotated directly (4):
- Chst1 (carbohydrate sulfotransferase 1): involved in, ISS; IEA; ISO
- B3gnt7 (UDP-GlcNAc:betaGal beta-1,3-N-acetylglucosaminyltransferase 7): involved in, IMP PMID:29625490; ISS; IBA; IEA; 1 more
- Chst5 (carbohydrate sulfotransferase 5): involved in, IDA PMID:11278593; IDA PMID:12218059; IBA
- B4galt4 (UDP-Gal:betaGlcNAc beta 1,4-galactosyltransferase, polypeptide 4): involved in, ISS; IEA; ISO
